PMC7019165-thnov10p2115s8.xlsx-down 388sites-Gene Names
Homo sapiens, Enrichr library Rummagene signatures

Study: PMC7019165
Set type: gene sets mined from supplementary tables of open-access papers
Resource: https://rummagene.com/

Labelled down (245):
GJB1, RPS6KA1, MAP3K21, GPRC5C, PALS1, CKMT1A, DSP, CKMT1B, PKP2, EIF4ENIF1, DAPK2, CAMK2B, ZCCHC8, PRKAG2, UTRN, KGD4, MPZ, SLC9A1, ARHGAP12, MEF2D, NEK1, AMPD2, EPS8L1, AGAP1, GPHN,
FARP2, VWA5A, MAGI1, SACK1H, SDCBP, AAMDC, PBX2, MAGI3, TSHZ1, KIAA0930, TACC2, TMCC3, SOS1, KIAA1671, STK39, NCOR1, RNPS1, EPB41L4B, SLC39A5, PGRMC2, IRS2, FTH1, SLC9A2, QSOX1, DPH2,
ALDOA, PHACTR4, SHROOM3, PTPN3, MARVELD2, CRACDL, ATP1A1, LIME1, SMPD3, SARS2, GAPDH, FAM13A, CLASP2, PPM1H, WNK2, TBC1D10B, MLPH, CCSER1, SORBS1, NOSTRIN, PTPRN2, METTL3, CDK18, PDHA1, MTFR1L,
GRIP2, FAM110C, EPN3, DENND4C, CTNNA1, CROCC, CTNND2, TNK1, SAP130, SH3BP5L, SYTL2, DOP1B, RAP1GAP2, TRIM2, GPKOW, CRB3, ITPR3, TJP3, SHANK2, SHTN1, MDH2, CWC15, PLCD3, WDR20, CAAP1,
ARID1A, BAZ1A, GREM2, HSPB6, GOLM1, WNK4, ARHGEF37, HNF4G, SYN1, SEPTIN9, PTGDR2, SLC4A2, BNIP5, PIP4K2A, EPN1, PTGR2, PPP1R3D, TJP2, AHNAK, WIPF2, LMNA, ATP7A, GSE1, PKP3, HOOK2,
BAG4, MYO18A, CDC23, PATL1, LSR, CREBZF, NPDC1, ANK3, CDH1, MAPT, SYNRG, ABLIM1, CCNL2, IBTK, PRKCD, MYH14, IQGAP2, ANKRD28, SACK1E, CTNND1, TBC1D4, CNOT12, SACK1F, ARHGEF28, CCDC88C,
ZFPM1, NDRG2, GATA4, LACTB, MRTFA, ARHGEF16, SYAP1, LRRC1, ARHGAP21, FRK, TLN2, PARD3B, PRDX5, SSH3, ZDHHC20, EEIG1, PLEKHA6, NAXD, SLC26A6, NEK4, LRCH1, NHSL3, DSG2, ERBIN, KIF13B,
KHNYN, PHACTR2, BAG3, SIRT6, LARP1B, SYNPO2, TRMT13, MFSD6, PDLIM7, ZNF687, GLCCI1, GRAMD4, FARP1, PRKCA, SAMD1, TNIK, MYRIP, PLEKHA7, MARK2, SH3BP2, MTX3, ZC3HAV1, MTCL1, NCOA6, PPP2R5A,
CMTM4, PPFIBP2, PIK3C2B, USP54, PRKAR2A, YRDC, MUC5AC, APPL1, TC2N, RBM27, DNM3, ETV6, SKIC2, ATG9A, EXOC3L4, ZNF407, ZZEF1, DYNC1LI1, SOWAHB, HIRA, SIGIRR, PGLS, CARTPT, SLC44A3, KANK1,
NAPEPLD, PPIP5K1, SLC16A1, PPP1R13B, SNX2, F2RL1, RAP1GAP, NR3C2, ARFGEF3, MAP4K3, OCLN, HYCC2, AGAP3, SOWAHC, CHGA, NDRG1, POSTN, ARID2, PRICKLE2, RFX3
